Organism: Xenopus tropicalis
Source: Alliance of Genome Resources disease annotations
Evidence codes: IEA electronic annotation

Associated genes (1):
- tek (TEK receptor tyrosine kinase): implicated via orthology, IEA based on TEK (Hsa)

Disease: multiple cutaneous and mucosal venous malformations
A vein disease that is characterized by multiple bluish cutaneous or mucosal venous lesions that has material basis in heterozygous mutation in the TEK gene on chromosome 9p21.
Identifier: DOID:0050792
Synonyms: cutaneomucosal venous malformation; mucocutaneous venous malformations; VMCM; VMCM1
Parent terms: is a autosomal dominant disease; is a arteriovenous malformation; is a skin disease; is a vein disease
